Organism: Schizosaccharomyces pombe
Source: PomBase single-locus phenotype annotations

Genes whose perturbation gives this phenotype (20):
- hmt2 (sulfide-quinone oxidoreductase): hmt2delta (deletion, cell growth assay) PMID:27005325; hmt2delta (deletion, cell growth assay) PMID:11679064
- cuf1 (Cu-sensing transcription factor Cuf1): cuf1-NESmut2 (amino_acid_mutation, Not assayed or wild type, cell growth assay) PMID:17384198; cuf1-NESmut1 (amino_acid_mutation, Not assayed or wild type, cell growth assay) PMID:17384198; cuf1-M6 (amino_acid_mutation, Not assayed or wild type, cell growth assay) PMID:17384198
- pcs2 (phytochelatin synthetase): pcs2delta (deletion, cell growth assay) PMID:10369673
- coq4 (ubiquinone biosynthesis protein Coq4): coq4delta (deletion, cell growth assay) PMID:24911838
- coq8 (protein kinase COQ8): coq8delta (deletion, cell growth assay) PMID:14695938; coq8delta (deletion, cell growth assay) PMID:27005325; coq8delta (deletion, cell growth assay) PMID:24911838; 1 more
- coq10 (ubiquinone-binding protein Coq10): coq10delta (deletion, cell growth assay) PMID:19120452
- atm1 (ABC family Fe transporter Atm1): atm1delta (deletion, cell growth assay) PMID:16306692; atm1delta (deletion, cell growth assay) PMID:16849797
- coq3 (hexaprenyldihydroxybenzoate methyltransferase Coq3): coq3delta (deletion, cell growth assay) PMID:18808426; coq3delta (deletion, cell growth assay) PMID:24911838
- ctr6 (Cu transporter Ctr6): ctr6+ (wild_type, Overexpression, cell growth assay) PMID:12244050
- dlp1 (decaprenyl diphosphate synthase subunit 2 Dlp1): dlp1delta (deletion, Substance quantification) PMID:14519123; dlp1delta (deletion, cell growth assay) PMID:24911838
- fio1 (Fe transporter/Cu oxidase Fio1): fio1delta (deletion, cell growth assay) PMID:35079912
- dps1 (decaprenyl diphosphate synthase subunit Dps1): dps1delta (deletion, cell growth assay) PMID:24911838
- coq7 (ubiquinone biosynthesis protein Coq7): coq7delta (deletion, cell growth assay) PMID:18808426; coq7delta (deletion, cell growth assay) PMID:24911838
- mnr2 (vacuolar CorA family magnesium ion transmembrane transporter Mnr2): mnr2-GA1 (amino_acid_mutation, Not assayed or wild type, cell growth assay) PMID:16444015
- coq9 (ubiquinone biosynthesis protein Coq9): coq9delta (deletion, cell growth assay) PMID:24911838
- ppt1 (para-hydroxybenzoate--polyprenyltransferase Ppt1): ppt1delta (deletion, cell growth assay) PMID:11092853; ppt1delta (deletion, cell growth assay) PMID:24911838
- coq12 (NADH-dependent flavin oxidoreductase): coq12delta (deletion, cell growth assay) PMID:37156397
- coq5 (C-methytransferase): coq5delta (deletion, cell growth assay) PMID:24911838
- coq6 (monooxygenase Coq6): coq6delta (deletion, cell growth assay) PMID:24911838
- coq11 (ubiquinone biosynthesis protein Coq11): coq11delta (deletion, cell growth assay) PMID:37156397

Phenotype: sensitive to copper
A phenotype observed in the vegetative growth phase of the life cycle in which cells show increased sensitivity to copper ions. Cells stop growing (and may die) at a concentration of copper ions that allows wild type cells to grow.
Identifier: FYPO:0000103
Synonyms: hypersensitive to copper; sensitive to copper during vegetative growth; sensitive to copper ions
Parent terms: is a increased sensitivity to chemical during vegetative growth
